Organism: Homo sapiens
Source: MSigDB 2026.2.Hs, GO biological process

Members (61):
- ABCB10 (ATP binding cassette subfamily B member 10)
- ABCB6 (ATP binding cassette subfamily B member 6 (LAN blood group))
- ABCB7 (ATP binding cassette subfamily B member 7)
- ABCC1 (ATP binding cassette subfamily C member 1 (ABCC1 blood group))
- ABCC2 (ATP binding cassette subfamily C member 2)
- ABCD4 (ATP binding cassette subfamily D member 4)
- ALAD (aminolevulinate dehydratase)
- ALAS1 (5'-aminolevulinate synthase 1)
- ALAS2 (5'-aminolevulinate synthase 2)
- ALB (albumin)
- AMBP (alpha-1-microglobulin/bikunin precursor)
- AMN (amnion associated transmembrane protein)
- ATP5IF1 (ATP synthase inhibitory factor subunit 1)
- BDH2 (3-hydroxybutyrate dehydrogenase 2)
- BLVRA (biliverdin reductase A)
- BLVRB (biliverdin reductase B)
- CLYBL (citramalyl-CoA lyase)
- COX10 (cytochrome c oxidase assembly factor heme A:farnesyltransferase COX10)
- COX15 (cytochrome c oxidase assembly factor COX15)
- CPOX (coproporphyrinogen oxidase)
- CUBN (cubilin)
- CYP1A1 (cytochrome P450 family 1 subfamily A member 1)
- FABP1 (fatty acid binding protein 1)
- FECH (ferrochelatase)
- FLVCR1 (FLVCR choline and heme transporter 1)
- FXN (frataxin)
- GSTA1 (glutathione S-transferase alpha 1)
- HMBS (hydroxymethylbilane synthase)
- HMOX1 (heme oxygenase 1)
- HMOX2 (heme oxygenase 2)
- HPX (hemopexin)
- MIMS2 (mitochondrial inner membrane structural 2)
- MMAA (metabolism of cobalamin associated A)
- MMAB (metabolism of cobalamin associated B)
- MMACHC (metabolism of cobalamin associated C)
- MMADHC (metabolism of cobalamin associated D)
- MTR (5-methyltetrahydrofolate-homocysteine methyltransferase)
- MTRR (5-methyltetrahydrofolate-homocysteine methyltransferase reductase)
- NFE2L1 (NFE2 like bZIP transcription factor 1)
- PGRMC1 (progesterone receptor membrane component 1)
- PPOX (protoporphyrinogen oxidase)
- RSAD1 (radical S-adenosyl methionine domain containing 1)
- SLC25A38 (solute carrier family 25 member 38)
- SLC46A1 (solute carrier family 46 member 1)
- SLC6A9 (solute carrier family 6 member 9)
- SLCO1B1 (solute carrier organic anion transporter family member 1B1)
- SLCO1B3 (solute carrier organic anion transporter family member 1B3)
- SLCO1B3-SLCO1B7 (SLCO1B3-SLCO1B7 readthrough)
- SLCO1B7 (solute carrier organic anion transporter family member 1B7 (putative))
- SLCO2B1 (solute carrier organic anion transporter family member 2B1)
- SRRD (SRR1 domain containing)
- SUCLA2 (succinate-CoA ligase ADP-forming subunit beta)
- TMEM14B (transmembrane protein 14B)
- TMEM14C (transmembrane protein 14C)
- TMEM14DP (transmembrane protein 14D, pseudogene)
- TMEM14EP (transmembrane protein 14E, pseudogene)
- TSPO (translocator protein)
- UGT1A1 (UDP glucuronosyltransferase family 1 member A1)
- UGT1A4 (UDP glucuronosyltransferase family 1 member A4)
- UROD (uroporphyrinogen decarboxylase)
- UROS (uroporphyrinogen III synthase)

Gene list: GOBP_TETRAPYRROLE_METABOLIC_PROCESS
tetrapyrrole metabolic process
Exact source: GO:0033013
